GO term: epithelial cell migration
Species: Macaca mulatta
Database: Gene Ontology annotations
Description: The orderly movement of an epithelial cell from one site to another, often during the development of a multicellular organism.
Identifier: GO:0010631
Parent terms: is a ameboidal-type cell migration; part of epithelium migration
Child terms with annotated genes: keratinocyte migration (3); intestinal epithelial cell migration (1); podocyte cell migration (6); melanocyte migration (1)
Aspect: biological process
Evidence codes: IEA electronic annotation

Genes annotated directly: involved in, IEA (6):
- FAT2 (FAT atypical cadherin 2)
- PKN2 (protein kinase N2)
- SMAD4 (SMAD family member 4)
- PKN3 (protein kinase N3)
- PKN1 (protein kinase N1)
- NANOS1 (nanos C2HC-type zinc finger 1)

Further genes annotated to more specific terms (11):
ANLN, ARSB, DAAM2, FERMT1, KANK1, KANK2, KIT, KRT16, KRT2, ROCK1, TESK1
